Organism: Drosophila melanogaster
Source: FlyEnrichr library GO Biological Process 2018
Set type: genes annotated to a Gene Ontology biological process

Genes (10):
- cact (cactus)
- Dif (Dorsal-related immunity factor)
- Drs (Drosomycin)
- Mtk (Metchnikowin)
- Myd88 (Myd88)
- nec (necrotic)
- pll (pelle)
- spz (spatzle)
- Tl (Toll)
- tub (tube)

Gene set: antifungal humoral response (GO:0019732)
